# GGGAUCA

Organism: Gallus gallus
Source: miEAA, miRBase Seed family mature

microRNAs (1):
gga-miR-6590-5p
